# 15558013-FigureS1b

Organism: Homo sapiens
Source: Harmonizome dataset GeneSigDB Published Gene Signatures
Set type: PubMedID
Association: gene-PubMedID associations by PubMedID of publication reporting gene signature
Measurement: association by data aggregation

Genes (74):
ADCY8 ARHGAP33 ARHGEF7 ATP6V1C1 BASP1 BBC3 BCO1 BCORL1 CA6 CACNB4 CDH6 CEACAM21 CEP164 CIDEC CNNM2 CNPY4 COL2A1 CORO2B DENND2A DRC11 DRG2 EDA EPPIN ERBB4 FAT1
FGF1 GABRB3 GATA2 GPATCH2L HGH1 HOXC8 IFNA17 INSL5 KCNJ5 KLF12 KSR1 LIM2 MYO1B MYO7A N4BP2L1 NLRP1 NNAT NPHP4 NR4A1 NXPH3 ONECUT1 OPRK1 PCDHB6 PDE6A PIK3R5
PKD1 PLCB4 PMP2 PRKN PSG2 PSG6 PTCH2 PVR RAI1 RAPGEF1 RHPN1-AS1 RPH3AL SBNO2 SEZ6L SHANK2 SLC22A2 SOX10 STARD13 TDRD1 THSD1 TLL2 TMEM143 XIST ZMYND8

Study: PMID:15558013
Link: http://genesigdb.org/genesigdb/signaturedetail.jsp?signatureId=15558013-FigureS1b
